Ethacrynic Acid Action Pathway
Mus musculus, SMPDB, Enrichment Map gene sets

Identifier: SMP0000097
Note: members projected from human orthologs

Genes (27):
Atp1a1, Atp1a2, Atp1a3, Atp1b1, Atp1b2, Atp1b3, Clcnkb, Nr3c2, Scnn1a, Scnn1b, Scnn1g, Slc12a1, Slc12a3, Slc12a6, Slc14a2, Slc1a1, Slc22a2, Slc22a6, Slc38a4, Slc3a1, Slc3a2, Slc6a20a, Slc7a5, Slc7a6, Slc7a7,
Slc7a8, Slc7a9
